Organism: Xenopus tropicalis
Source: Alliance of Genome Resources disease annotations
Evidence codes: IEA electronic annotation

Associated genes (2):
- gdf1 (growth differentiation factor 1): implicated via orthology, IEA based on GDF1 (Hsa)
- gdf3 (growth differentiation factor 3): implicated via orthology, IEA based on GDF1 (Hsa)

Disease: multiple types of congenital heart defects 6
A congenital heart disease that is characterized by a congenital cardiac malformation characterized by atrioventricular concordance and ventriculoarterial discordance and that has material basis in heterozygous mutation in the GDF1 gene on chromosome 19p13.
Identifier: DOID:0060772
Synonyms: CHTD6; congenital heart defects, multiple types, 6; dextro-looped transposition of the great arteries 3; DTGA3
Parent terms: is a autosomal dominant disease; is a dextro-looped transposition of the great arteries; is a Congenital Heart Defects, Multiple Types
